# amelogenesis imperfecta type 1K

Organism: Xenopus tropicalis
Source: Alliance of Genome Resources disease annotations
Evidence codes: IEA electronic annotation

An amelogenesis imperfecta characterized by hypoplastic enamel of all teeth that has material basis in heterozygous mutation in the SP6 gene on chromosome 17q21.

Associated genes (1):
- sp6 (Sp6 transcription factor): implicated via orthology, IEA based on SP6 (Hsa)

Identifier: DOID:0060945
Synonyms: AI1K; amelogenesis imperfecta, hypoplastic type IK; amelogenesis imperfecta, type IK
Parent terms: is a autosomal dominant disease; is a amelogenesis imperfecta
